Organism: Homo sapiens
Source: GTRD 20.06 (part 5 of 5)
Method: at least one ChIP-seq meta-cluster of the factor in the promoter, -1000 to +100 bp from the transcription start site

Bound genes, continued:
FZD1, FAM174C, LINC00620, AREG, SUN2, CMTR2, SACK1B, ECE1, ENSG00000255872, ERG, CNPY1, GFI1, SBNO2, EEPD1, HIRA, MOCS3, TAS2R1, EMC7, CETN3-AS1, PSMA5, ZKSCAN8P2, CSNK2A1, ENSG00000272916, PARP8, ATF6-DT,
AL358933.1, SDHC, RN7SL606P, FKBP9P1, ENSG00000267002, CDPF1, TAF10, SLC35E1, GSPT1, AC020910.5, ENSG00000230992, PITPNA, PRCP, ANKRD27, C12orf57, TSSC4, PLCXD1, HLA-F, AREL1, LINC01790, XPNPEP1, MCRIP2, TMEM52B, STX19, ISG20L2,
AC004895.1, ZDHHC1, MTFR1L, ENSG00000260057, AL033528.2, PCMT1, CEP350, RIGI, TMEM178A, TRAPPC8, EPHB2, PLCB2, TSC22D2, NIT2, ATP8B1-AS1, PGAM1, LPXN, TANC1, PGAP6, ENSG00000232504, BPGM, PTBP3, AC090607.5, AK2, FARSA,
DHDH, ZMYM5, PCYT1A, ATP6V0C, KIF12, ENSG00000256028, AL357500.1, PI4K2B, NAA25, TXNDC5, APBB3, TMEM186, PJA2, VAT1L, NSUN5, ABHD10, ERMN, ENSG00000227790, IGHMBP2, ENSG00000233547, TICAM1, THG1L, RNU4ATAC18P, TFDP1, AC010223.1,
TTC1, CNOT8, ENSG00000256073, GOT1-DT, ZNF532, TMEM187, ARL2-SNX15, ENSG00000269110, ENSG00000280104, ENSG00000228169, AHI1, ATP6V1G2, EP300-AS1, DDB2, AC138207.4, HYAL2, UFD1, LINC00163, ENSG00000130703, PYGL, CA5BP1, PTCD2, SAFB2, MARK4, ODAD4,
PAGR1, SMC2, SLC26A8, RHOD, HMGB1, KDM3B, KCNJ15, STX17, AC091062.1, ENSG00000259720, KRAS, ENSG00000223635, MTRES1, AC092265.1, MYCN, CCDC6, MAPK7, PHLPP1, SLC8A1, SPRYD4, SLC71A3P, NIT1, ATP5F1B, SLC30A6, FMC1,
DUSP14, DOCK4, RAB39B, NUDC, GPR143YP, MCTS1, SOCS7, BIN3, TMEM209, IFFO2, BOLA1, ALG2, AC015795.1, FOSL2, GXYLT1, TMEM143, CFAP70, UPP1, ENSG00000223797, RN7SL446P, COASY, ENSG00000272446, SLC25A5P5, LINC03002, MIR3651,
MIA2, AC013652.2, SNORD13, PRORSD1P, VN2R10P, ENSG00000223724, DKK1, AL451085.1, NBR1, SRA1, DAD1, SLC2A4RG, LINC00682, LOC105370532, H2BC3, ENSG00000105889, MRPL49, CASKIN2, ATXN10, RNU6-1, FASTKD2, RNA5SP334, CCDC102A, NAXE, MOSPD3,
ENSG00000255427, RNASE7, CTH, CREB3, PHLDB2, VCL, H3C11, LINC03009, DNAH11, COPB1, RPL36, ENSG00000178636, CREB1, ZNF559, LAMTOR1, MT-TT, UBQLN1, RABEP2, BLOC1S4, CBX5, TRIM44, C19orf44, ZNRF3, BX323046.1, ELMO2,
AC005256.1, GFM2, ENSG00000269032, CWC27, ENSG00000166104, ASB14, ENSG00000276991, ENSG00000260778, MYO1D, NACAD, ABHD5, GRWD1, RAB3IP, PGS1, ENSG00000231802, TMEM221, ENSG00000283189, MPP7, LOC105378305, GRAMD2A, HM13-IT1, RAB22A, ENSG00000248161, ATP5MC3, NEMP2,
AC010504.1, AP003031.1, PLXDC1, MANSC1, PPP1R15A, MROH1, TCF3, RILPL2, RPL36A-HNRNPH2, SNORD25, MIR130AHG, ZNF420, NAV1, COG1, H2AC13, GREB1, FPGT, C5orf46, AC008438.2, MRTO4, NAB2, SNORD26, IPO8, SNORD49A, ZBED3-AS1,
FAM86B2, ENSG00000280571, COX16, ZNF587, RPS17P6, AL138760.1, CDK2, ENSG00000225173, NFKBID, SLC17A6, TUBB8P7, AL354794.1, LMO7, TNFAIP1, RPL34, FAM131A, GMPPA, SRSF1, AP000894.4, CARD14, RAB24, SRP14-DT, AASDH, PET117, CDK11A,
LOC105369908, ZNF818P, CENPBD1P, CDIPT, ARRB2, NOLC1, SRSF9, ZNF669, ENSG00000274173, CEP135, AC015878.2, RPS21-DT, ENSG00000196096, MT-TI, GLI4, MLH1, MBD3, ENSG00000216519, INHA, KIF2C, IGF2BP2-AS1, HLA-V, NUF2, SIRT6, RPL32P3,
TGFB1, KRT7, HSPA5-DT, RRS1-DT, LOC100419318, IFITM3, DGKQ, IFIT3, NRBP1, TMPRSS4, ZIK1, ERMARD, CORO2A, ENSG00000227959, CCDC15, ENSG00000250068, ENSG00000240790, GHITM, CEMIP, ENSG00000260249, SNX19, SACK1H, TOX4, DSN1, CUX1,
LMX1B, FN3KRP, ZNF548, AC051619.8, SLC26A4, ARHGAP22, RPS14, STMP1, POLQ, PUS10, RHOT2, POU6F1, LINC00910, DCTN1, SYAP1, ZNF827, MARCHF6-DT, LRP2BP, SNRPD1, FBLIM1, PEX11B, PRMT6, LINC00479, EIF1AX, ENSG00000273721,
THBS4, PRR14, CRKL, MRPL21, RGS16, ENSG00000262660, SESN2, ZMYND11, CIAO1, CAPN14, GACAT2, CPA6, DCAF6, DMTF1-AS1, METTL6, TAPT1, FOXK1, SAXO6, ZBTB22, UBE2Z, TMEM109, ANKRA2, SARS2, RN7SKP13, FAM76B,
WDR11, TCERG1, SLC25A20, MRPL17, TGM2, MORF4L1, DRAM1, CCDC28B, RAPH1, MORF4L2, LIMS1, ZSCAN25, CHCHD2, ENSG00000282774, LATS2, NEBL, RN7SKP190, QTMAN, UQCC6, ENSG00000235237, RABGAP1L-DT, TTC22, ZNF225-AS1, AL392046.1, ENSG00000283635,
ARHGAP1, ENSG00000259843, BLVRB, CEP57, SLC36A1, ZNF569, AXDND1, IFT43, NBPF12, ZNF8-DT, ABLIM3, ENSG00000266155, OPTN, NEK2, ENSG00000225969, ENSG00000272274, TMEM184A, PRRX1, AL137230.1, AC090527.3, TDRD7, E2F7, KHDC4, TSR1, LOC124900372,
CDCA8, TMEM135, RPL30P3, AL122008.1, ABCF3, ENSG00000268870, AL137802.2, SF3B2, CYREN, CASP6, PGPEP1, FAM66C, ENSG00000268107, PNO1, RNU6-841P, AC134043.2, CYFIP1, ENSG00000271335, AL359710.1, NBN, WRAP53, ZC3H4, CCNF, THEM4, RNF41,
CEP89, ENSG00000264057, PLSCR1, CPEB2-DT, ARPC3, RPL32P20, CYGB, ANXA6, STUM, SH3GLB2, JAKMIP2-AS1, RGS9, LOC105372710, TBC1D2, LOC124902453, ENSG00000272410, ENSG00000274322, PPARD, NDUFB1, LOC124904634, HOXC10, VPS26BP1, GBF1, STUB1-DT, ADAM15,
KIAA0232, LOC124900339, BZW2, P3H2-AS1, TYRO3, EHHADH, LPCAT3, DPM3, CAPN1-AS1, OLR1, CENPP, CDC37L1-DT, MXD3, AC118754.2, TMC4, LINC00707, AL645608.8, AQP5-AS1, MIR152, ENSG00000279302, A2M-AS1, MRGPRX5P, FRS3, TMEM82, BRI3BP,
SESN3, STK33, MAST3, LEMD1, LOC105374171, GALE, GRK5, CDC42EP3, PHOSPHO1, ZNF799, ENSG00000248101, MICAL2, NAXD, ANO10, SEZ6L2, ZMAT2, HOXC-AS1, LINC00964, G3BP1, AC026803.2, TEP1, AC090023.2, ZFP28, NEFM, HNRNPM,
HECTD3, LOC124903037, LOC105373974, FER1L4, C1orf56, ULBP3, MLF1-DT, SDCBP, TMEM237, AL049748.1, ATXN7L1, CCDC171, GPBP1L1, C1orf220, CLNS1A, RNVU1-15, AC023300.1, ERP27, TRIM3, RNA5SP402, ECT2, FAM204A, MIR3115, NARS2, ZNF398,
DDX10, DUSP2, PSMC5, CFL1, ENSG00000251161, SLC19A3, RUMY1, LINC02980, RPL7, JUP, ENSG00000225264, CERK, CDCA7L, RNU6-1327P, PTRH1, HEY2, KPTN, RBM10, FAU, DYRK1A, RAB4B, LSM8, NUDT21, NSUN3, RNU6-1013P,
IQCE, CDK5RAP2, CAPN10, PFDN4, DGKI, AC117386.2, ENSG00000260572, NDUFA6-DT, ANAPC15, WBP11, AC008764.7, ENSG00000228144, ADGRF5P1, SRCIN1, ENSG00000279988, RSL24D1, ADSS1, TOPORS, SNX17, EPPIN, ZDHHC3, SNRPA1-DT, SLCO2B1, CTF2P, ENSG00000240429,
ENSG00000258565, AC135782.3, BICDL1, CREB5, RER1, XRCC6, MRTFB, ENSG00000233797, ADPRS, MIGA1, KDM6A, ZFAND2A, ABCB10, AP005329.3, ENSG00000273734, RANBP2, CMBL, NKTR, SREBF1, ENSG00000277108, TRIM34, GLI2, RNF19A, PPARA, NIPA1,
UBR3, RNU5E-1, PCGF1, DNM1, SEMA6C, AC027575.2, STK17A, PRRT2, MIR616, ALS2, TRAIP, PMS2, CENPM, ZFP41, TPK1, DRAM2, EMC2, NME6, CD63, COL8A1, PSMD9, ECHS1, OSBPL1A, CHMP3, LENG9,
DUS1L, CTSB, NHSL1, NR1H3, ALG11, ELK4, AC104187.1, ENSG00000279865, RPS27, CKAP2, COMTD1, TMEM165, NFATC2IP, STMN1, TBC1D5, CHI3L2, TIMM29, CCNL2, TMEM91, LOC102723834, PRMT2IP, CLMB, ANKRD24, LMNTD2, SPOCK1,
XPNPEP3, ENSG00000258657, IFTAP, RN7SL454P, PMF1-BGLAP, MIR369, ENSG00000246250, ENSG00000247199, GART, TIPE3, ENSG00000268133, ZNF764, CHN2, AC131235.3, AL663074.1, ENSG00000224758, TRPM7, CDC42, CLCF1, HBP1, SDHAF1, IKZF2, KIF9, SNORA21, SLC4A4,
ENSG00000280186, UBE2Q2P1, RN7SL444P, RTL10, TSPAN1, EYS, CST6, CD82, ASPSCR1, SLC16A6, AATBC, NAGA, AMACR, PPP3CB, PTOV1, RMDN1, SPATA41, SPATA2, EIF2D, ENSG00000148362, HSPA4, LRRC8C, ENSG00000280365, LINC03014, TSPAN9,
TRPC2, NOA1, TMED3, CRY2, ENSG00000250250, ZSCAN16-AS1, ENSG00000182057, AP1G2, AC090826.2, RAN, ENSG00000257531, GFAP, ERCC5, RNU6ATAC11P, ENSG00000259475, RMND5B, RIT1, FTH1, AQP6, GATAD2A, DYNC1LI2, MLST8, NEXN-AS1, C2CD5, TANK,
SNRPD3, AJUBA, SYT11, CNPY3, LINC01204, PGC, EFNA3, EZR-AS1, TLR1, TMT1A, POC1A, MIR3190, LINC02730, TMED7, GGPS1, TMEM9, UBXN7, BTG3-AS1, COPS8-DT, ENSG00000237166, FKBP8, ENSG00000267740, HOXA6, ZNF490, RPL23AP5,
ENSG00000250634, RPS6KA4, CDH3-AS1, TNXB, SH2D5, CDK13, NSG1, CCNO-DT, ENSG00000250300, MUTYH, LETM1, AC010997.3, LINC02868, SUMF2, RABGGTA, C9orf85, FHOD3, AC105094.2, STON1-GTF2A1L, PLXNA4, SMG9, SPECC1, CFAP221, RBM5, AC243585.2,
PCDHGB7, HNRNPUL2, NR4A2, LOC105369885, RPIA, SNX2, AC231533.1, CEBPB, GIPC2, COPB2-DT, ANTXR2, RETREG3, ZNF566, C1QTNF1, ZNF852, ENSG00000268889, NCOA2, SLC30A7, AAMP, ZBTB34, ATXN7L2, FAM111A, C20orf203, HACD2, AC087623.2,
PCSK5, MYOZ3, AC007731.3, ENSG00000260352, RPL4P6, OAT, TMED1, PLD1, PLB1, ENSG00000279584, WNT3, LNCOC1, ENSG00000279084, AUNIP, SLC15A2, NF2, LINC00896, AC005746.1, FKBP10, UBR7, ARHGEF38, LINC02831, LOC101929494, TRAPPC9, TTTY12,
RMND5A, SCLY, AC002551.1, ZNF79, ENSG00000238048, HNRNPUL2-BSCL2, SEMA3C, DRG2, GAK, COX8A, SPMIP8, ENSG00000249755, MSTO1, AQP5, FTO, ZFPL1, FEM1A, ARPC4, LINC02446, APBB2, KCNIP2-AS1, SLC35D4, SUV39H2, PCED1A, NFYB,
RNU11, UTP11, SF3B5, ADIPOR1, DAPP1, ATP6V1B1-AS1, AC008507.2, H2BC10, DGCR2, HIST2H2BB, CDH1, AC011511.3, CHD1, RGS9BP, SNX21, EPCIP-AS1, SSUH2, ZDHHC5, ENSG00000245958, SORCS2, MRPL20-AS1, TAGLN, KRTAP5-14P, CBLN3, VSIG10L,
ENSG00000250929, ENSG00000239523, NPC2, POC5, CREBL2, SF3B4, HBS1L, ACTR5, ARL4A, NUDT15, KRR1, UBE2Q2P2, USP1, ITPR1-DT, PAK1, DEPDC1B, PPIAP68, RNA5SP354, SAR1B, CHMP4A, ENSG00000256566, MYDGF, KANSL3, ENSG00000262001, SLBP,
RNA5SP478, ENSG00000235072, ZNF407, CCDC34, LAMC1, GRN, SLC2A6, GATM, CFDP1, TMCO4, ZNF767P, ARL2BP, ENSG00000203761, MIR5700, DONSON, ENSG00000280904, AL451042.1, RAB11FIP2, DST, VDAC3, TDRD3, APOO, FST, TXNDC11, AL357127.1,
ENSG00000252787, ENSG00000230438, NDUFS5, STXBP1, RAB11B, KIF16B, STK24, TOE1, CPSF6, IFT38, ENSG00000272969, ZNF470, RNU6-293P, IRF2BP2, ENSG00000175841, ALG1, TRAPPC6A, PRDM10, ABHD17A, MIR3973, ATF6, LAMP1, SEMA5A, ENSG00000223984, RRBP1,
FAM133B, PDE4A, MAP3K20, PTPN4, ISG15, SYF2, BRSK1, SGTA, GALNT5, LINC01291, AC092941.2, ANKRD55-AS1, SLC35B1, ENSG00000253257, ENSG00000276302, TOB1, SLAMF7, HS3ST2, PKD2L2, ANKRD18B, ITGB1BP1, MRPL44, FYB1, ETV2, PNPO,
AC008914.1, AC055811.1, RUVBL1, ENSG00000271430, C10orf88B, LUCAT1, DDX46, SAA1, SARNP, ANO2, TP53, DIP2B, LIN7B, SEPTIN7P13, ENSG00000272525, SLC47A2, IWS1, CORO1C, PALS2, RN7SL1, ABCD3, AL109614.1, LEPROT, RPS20P9, DLGAP1-AS6,
PTPRA, ZNF561-AS1, PBRM1, FBXW11, FTSJ3, POLR1F, DGCR8, ENSG00000272822, RPS24P12, PSPH, RABGGTB, CHFR, PSG6, TNRC6C, ORAI1, CCDC183, AC073476.4, ENSG00000144455, ENSG00000272931, ENSG00000234233, SLC43A2, AC092431.1, RNU6-821P, NME3, NOP16,
SKIC2, MRPL12, SLC39A10, RPS5P5, C12orf75, AC010082.1, CGB7, ITGB1-DT, TMEM222, AC004817.3, PLEKHA5, EPB41L5, PDHX, SRSF7, AC009403.2, ENSG00000111850, LOC105373223, AC127522.1, KATNIP, CITED1, ENSG00000267001, TBKBP1, OPA1, AL022313.2, SNIP1,
TSC2, CLCN6, EFHB, CORO1A, PDGFB, ALPL, IL2RB, ZNF837, SLC66A3, MAP2K3, YLPM1, ST20-MTHFS, TDRKH, C5orf47, LOC100506235, STAU1, HJURP, ENSG00000064489, ENSG00000267120, SGSM1, GEMIN7, ENSG00000256950, REV1, GSK3B-DT, WDR17,
IGF2R, TOMM6, MT-RNR2, USP48, ARID3A, FAM86FP, OR1X5P, PDCL, ENSG00000226193, WDR41, MORC3, DKKL1, ZNF511, TANC2, RBX1, HSD17B4, ENSG00000257808, BBX, APBA3, MCAT, GHR, BOD1L1, UCHL5, RAB7A, ENSG00000238166,
LBR, MAP3K7, AL135905.1, SMPD1, NAMPT-AS1, ENKUR, TNRC6C-AS1, AL356859.1, HRH1, CNOT7, TMCO1, CAPN2, TMEM18, NAE1, ENSG00000230124, SLC37A3, ENSG00000272524, ZCCHC4, NDUFB2, BBS1, FOLR3, ENSG00000261487, ZNF768, PTMS, NKIRAS1,
CHILL1, RPL36A, MOB4, RANBP6, MIX23, CDV3, IRF2BPL, COPS9, FGF14-IT1, H2BC17, ZCCHC2, FNDC3B, CCNL1, HOXD3, SLC44A1, SYS1, PHF12, TAB1, CARD11, GPHN, ENSG00000226747, XRCC2, SDSL, KANSL1, FAM157D,
BCS1L, ZNF561, RAD51AP1, RNF213, CCL27, PRPSAP1, CRYAB, RAB5C, ZFP36L1, LTC4S, PIGX, hsa-mir-423, PATZ1, ENSG00000268230, KTI12, XDH, ENSG00000269145, ATPAF2, FAM219A, MAP3K20-AS1, HOOK3, IRF3, ENSG00000224358, FNDC5, MICA,
SLC27A4, CFL1P1, ASNS, BCKDK, ENSG00000269019, ENSG00000248807, GNB1-DT, CCS, ENSG00000267395, ENSG00000273155, SEMA4F, PER2, ZZEF1, ENSG00000282995, TRAPPC11, AKR1B15, PCGF5, ENSG00000268163, COL16A1, STT3A, PITX2, HEATR3, NEDD4, RNU6-681P, SALL4,
TMEM129, C5orf15, MED27, ENSG00000283196, MIR3180-5, MICOS10-DT, IQGAP3, FDX2, MUS81, AL133353.1, ZNF529, WIZ, MPP3, ENSG00000267737, BRAT1, ENSG00000231529, ANKRD22, SIRT4, C1orf159, CNOT3, NDC80, LOC101927661, ULK4, ASIC1, DYRK4,
ZNF471, CYB5R4, ZP3, AP003059.2, CGGBP1, WDR89, PNISR, ZNF879, HOXC9, ENSG00000237174, SLC37A4, CD46, MIR1293, HINT2, ENSG00000227227, TBC1D12, HAGH, SNX25, WDFY2, STPG2, AL133453.1, COPS2, TPM1, GTF3A, WSB1,
AL645939.4, SETD6, ELAVL1, ENSG00000267228, KRT223P, SEC61G-DT, SUV39H1, LINS1, AKAP8L, AP1AR, CRLF3, GPNMB, ENSG00000244479, NPLOC4, PFN1, FIG4, TP53BP2, EXOSC2, LINC00504, AL590787.1, TCHP, WDR70, GNA11, DHDDS, PHF3,
TSPAN13, ZNF793-AS1, EIF4G1, LOC105378482, CYB5R3, DENND1A, ENSG00000277830, ENSG00000269921, APCDD1L, CDCA2, SLC35A3, RSPH4A, ENSG00000232022, UBE2T, ENSG00000159239, PRKAR1A, INSL6, ZNF8, ZNF674, COA1, SPNS1, SULF1, PIK3CA, DNAJA2-DT, NME7,
KIF1C, XPR1, PPAN-P2RY11, KLHDC4, AP000350.5, ITFG2, SNX10, SIPA1L1, ELOC, CRYBG3, XIAP, TMEM33, SLC4A1AP, RNY3P14, LINC02429, PUS7L, LOC105377329, LRP1, BBS7-DT, C2orf68, POC1B-GALNT4, JMJD7, GGT1, CCT8, ARHGEF33,
GEMIN5, TMEM69, CDC45, CLTB, MRPL30, SLC9A9, LOC124901355, PSMB3, THEM6, RC3H2, SLC46A1, AC097724.1, RUNDC3B, FBXL15, MIR567, MYG1, PRNP, OXTR, HHIP, ZNF695, ENSG00000233255, RNU6-2, UBL7-DT, ENSG00000230457, CDC14B,
PCNX2, GHDC, PTS, SAE1, CHD7, INTS12, CDC73, MRPS15, PINLYP, ALPK1, AC010894.3, ATP5MF, AMPD1, ZNF25-DT, GTF3C2-AS2, FURIN, AL121944.1, POLR3K, GPR3, MAPK10, LINC03126, UNC93B1, TRIP11, PHF1, NUP58,
LGALS8, ARIH1, SPINT2, MKRN2OS, KPNA4, AGAP3, RNA5SP429, PSIP1, ENSG00000232240, HUS1, GET1, AC002384.1, GPC6, MCTS2, GUSBP1, ANKRD36BP2, ENSG00000231856, AC093503.1, SH2D6, PACSIN1, CPLX2, MOB3B, DTYMK, SPRY4, ENSG00000248740,
ANTXR1, UGT2B15, HTATSF1, ENSG00000226239, QTGAL, SLC60A2, KIF3B, UBIAD1, CRADD, ERP29, PLEKHM3, TTLL4, TNPO2, RN7SKP130, CACFD1, EOLA1-DT, ENSG00000233933, COQ10B, TRIM45, ENSG00000263020, TBC1D1, KANSL1L, ENSG00000272894, AL391834.2, TCP11L2,
H2AC17, PWWP2A, ATG9B, CDON, PTK2, KNSTRN, MVK, ENSG00000228667, NKAIN1, ARVCF, CA9, LIMS2, INTS11, ENSG00000235214, DOHH, ENSG00000255790, METTL2B, ENSG00000236153, NYAP1, CEP95, TNS2-AS1, ERG28, H3C12, RBM43, MRPL10,
HIC1, COX10, C2, AC009495.3, SPTLC1, CDYL-AS1, NAA50, LOXL3, LOC105274304, PPP1R21, PPP1R18, ENSG00000236750, RNA5SP436, MRPS17, NCAPG2, TNIK, GIPC1, JAM3, ENSG00000248867, BUD31, C1QL4, U8, SOX12, ZCCHC17, ENSG00000251535,
ACER2, BTG3, NUFIP1, VTA1, SH2B1, TMEM105, BRINP3, PPP6R3, NSD2, SHLD3, VPS26C, CD164, PTPRS, SLC25A13, CDC42EP2, XRN2, KLHDC9, PIGK, BRD2, PSMB9, RAPGEFL1, CHEK2, OSR2, ST13, ENSG00000281571,
ABCB8, SYVN1, PPP1R1B, TOP1MT, DAB2IP, VAMP3, LNX1, ENSG00000273297, MRPS9-AS1, SBDSP1, ENSG00000254979, TTC39A, CTNNBL1, ENSG00000255517, ENSG00000273217, SLC8A3, GNAL, MIDN, TNNT1, IL1R2, KCNH3, PRMT3, TUT1, CUEDC1, TRIB3,
ENSG00000233509, C9orf78, COG5, ENSG00000259577, ENSG00000273004, RAB11FIP1, INPP5E, ENSG00000267751, ASB1, RBMY2JP, LOC283299, LOC100130801, VAMP5, FBXW2, LOC102723971, AC245041.2, SOX2, AC064805.1, CTBS, ENSG00000267174, TGDS, SOX2-OT, ZNF444, ITGAV, PPP4R3B,
SRD5A3, AC024575.1, GRHPR, SNHG1, AL161937.1, FBXL19-AS1, TMEM41A, S100A10, LOC122539214, ENSG00000261242, ENSG00000249740, ENSG00000248846, MIR3661, ASPHD1, CNTNAP5, PCIF1, UBXN6, MSH4, MT1X, GSX1, AP001180.2, EMC4, LINC02610, GNA15-DT, GUCD1,
CARD10, PLK1, ENSG00000214106, HMGCL, TPH2, SATB2, SLC27A5, PFDN6, UBE2V1, ENSG00000227262, SVOPL, GGA1, VSIG10, EDEM3, RPS6KC1, LCMT2, ENSG00000282836, DNM2, ENSG00000268750, SBF1, IL6ST, PTGES3, YTHDF3, AC003991.1, AXL,
LINC00869, FAM120B, ENSG00000278217, CCNO, THAP8, AC006213.2, CFAP298-TCP10L, ENSG00000280211, AC073263.2, LINC01537, CCT4, CCT3, ENSG00000259375, KIAA1143, DHX33, AC104653.2, NOD2, QPCTL, ZNF3, FXYD3, PGGT1B, ZNF527, ATF7-NPFF, PTGS2, PLD6,
SREK1, METTL15, SLU7, TMEM267, IRX4, SSNA1, PPCDC, LOC124900430, RPS2, KLHL42, OS9, PNPLA2, ENSG00000280161, RNF4, KMT2A, GMCL1P2, RPL23AP7, CDK3, MGP, ENSG00000279066, RNU4-39P, WWC2-AS1, SETD3, RIN2, DPM1,
NEURL2, AL645941.1, HPS3, ENSG00000149557, EIF2A, TXNDC17, MT-TL1, SLC38A4-AS1, NRSN2-AS1, HEMK2, ENSG00000197536, SLC7A13, PPARGC1B, PRKAR2A, DNAJC14, RPL29, CD72, ENSG00000255439, NACA4P, KLRK1, DPAGT1, MIF4GD, ZNF329, UAP1, H4C12,
POMZP3, ENSG00000235513, ENSG00000215006, ENSG00000265008, STIM2, NRSN2, PLLP, TSG101, DEPP1, KDM4B, RGL1, TJAP1, ENSG00000275502, LOC124905716, TFCP2, TMEM94, GAPDHP16, STARD7, RAPGEF5, MID1IP1, NOTCH1, LINC00184, AC007998.4, ENSG00000266304, MRPL40,
S100A2, EDC4, WASHC4, MIR153-1, BASP1, MBD2, SLFN12, NFKB1, ENSG00000228507, PATJ, MDM4, ING2-DT, SMIM15, ACIN1, DNAAF8, QARS1, SYK, AC008011.2, ZSCAN21, CCDC50, ENSG00000224441, PICK1, MRGBP, TSHZ1, ENSG00000271741,
SNX11, SLC39A8, PRPSAP2, ENSG00000272721, CTNNA1-AS1, NEIL2, C2orf42, GALNT4, CNGA1, TMTC4, FN3K, SEC61A2, STK11, MICOS10, SFI1, SLC8B1, ENSG00000229530, MBD1, ZNHIT2, ELMOD1, HSF2, DUOX1, LOC107984851, NDUFV2, PIM1,
LOC105373496, BBS4, CXCL16, ZNF500, RNU6-563P, B2M, TBC1D22A, SSR2, ENSG00000256155, OTUD6B, ENSG00000245281, TBK1, ZNFX1, SNHG15, LSM12, UNC13D, NAP1L4, MRPL51, NDRG2, ZNF875, SNORD55, AP003472.2, ENSG00000197182, MTTP, TMEM248,
AP003119.3, IPO13, STX8, KRTCAP2, ERICH6, HSD17B6, TBC1D20, TMEM184B, EXTL3-AS1, ABCC12, NRF1, SPIRE2, GNA12, TEDC1, IRF2BP1, DERL3, LOC105377366, GABBR2, VXN, ATXN3, GORASP2, FNBP1L, PRRC2B, ENSG00000234695, ADIPOR2,
ERLN, SNHG12, SNAPC5, EIF4E2, MIR3939, BCAT2, PLEKHA6, PIK3CA-DT, SIX2, ZNF425, ENSG00000242242, DRAP1, CRIM1-DT, APMAP, RACGAP1, SDR39U1, MAP2, XNDC1N, BTNL12P, ENSG00000253677, RBMS3, KCNB1, GSTO3P, TMEM18-DT, MED13,
EMX1, ZNF518A, COX19, ENSG00000269859, SLC25A4, FRAT1, ENSG00000267322, PARP10, ZNF426-DT, WWOX, HNRNPLL, SNORD1C, OSGEPL1-AS1, CBLC, CENPS-CORT, AC010327.5, FAM186A, PPM1B, ENSG00000168852, PPP2R5E, AC008764.6, ITGB3BP, CALR3, DLEC1, FDXACB1,
AL355001.2, AOAH, ENSG00000233352, CEP83, PFDN2, TACO1, RAP2A, TSNAX-DT, LGALS3BP, RPSA, ENSG00000273272, KPNA1, CNGA4, AC009486.1, ENSG00000198948, CAMTA1, EBLN3P, GPR108, MIR3188, SFXN5, SMIM14, RNA5SP531, ELOB, PPHLN1, THAP12,
GALT, TPRG1, ENSG00000186301, ENSG00000257497, DDX39BP2, NHLRC3, AC108142.1, PGLS, ADCY9, CCDC93, PIK3IP1, SNRNP35, TONSL, AL158211.3, TRD-AS1, DNAJB11, RNU7-124P, VPS35L, RBPJ, ZNF77, CLN3, ENSG00000272104, LPAR2, ENSG00000272145, DSTYK,
PSMB8, MEAK7, LSM1, ENSG00000100101, AC012485.1, USP10, EHD1, CCN5, TRIM52, JUND, ZFAND3, LNPEP, LINC01115, AC104640.1, AC020978.4, FSIP1, GMPS, ENSG00000282682, NKAPD1, RCC1L, ENSG00000267581, SPHK1, CD300LG, RN7SKP145, KIAA1191,
UNC50, RPS16, LINC00857, TOMM34, UQCRC2, LOC101928965, ENSG00000203709, RPLP1, SHANK2, GFOD1, RUNDC1, JTB-DT, AC128709.1, AL035420.3, DDX52, POMGNT1, CCDC169, ENSG00000261886, RAD23A, DHX9, ENSG00000228839, RBBP9, MSC-AS1, MMP15, MTHFD2,
SH3GL3, RNFT2, ZYG11B, ASPH, ENSG00000258793, TMEM134, BMF, TPGS1, ENSG00000224897, POLK, SLC9A1, ENSG00000258048, ENSG00000233333, ZNF675, STK38L, MELTF-AS1, SLC39A2, ACADSB, CREM, H2AC21, COMT, TAF3, PDS5A, BANK1, SOCS2,
MIR1538, DYNC2I1, RAP1GAP2-AS1, LIG3, MSANTD4, ENSG00000283265, TTC5, ACP2, MIDEAS, RORA, IDH1-AS1, CYB5R1, NCAM1-AS2, ENSG00000272273, ENSG00000283451, TM2D3, AL513314.2, COPZ2, ENSG00000249540, GRSF1, U2SURP-AS1, BARD1, ENSG00000230310, MIR193BHG, GPBP1,
RFFL, KRTAP4-9, ENAH, CTSV, MRPL45, MBNL1, AC121338.1, FANCD2, MIF4GD-DT, C9orf72, DCAF11, HEXIM2, CTPS1, UGDH-AS1, GDPD4, LDHA, TLE4, RTN2, CAV1, SEPTIN9, SHOC1, DLG2, FLYWCH1, TADA1, AC080078.1,
TMEM9B, RNU2-37P, TRAJ24, SMC3, LYPLA1, ARNT, SERPINH1, COQ7, RABAC1, SLC9B2, CEP55, SLC8A2, FAM174A-DT, RAB5IF, ENSG00000164393, ZPR1, ENSG00000213786, SCARF1, SLC25A21, MPZL2, BRINP3-DT, MAP7-AS1, MFN1, MYPN, RAC2,
USP4, NAA38, AL359182.1, RRP7A, AL161668.1, LIPA, SGPL1, HMCES, RBBP5, RNF31, UBR4, ENSG00000280852, MIR4522, TSPYL1, ENSG00000268784, WDR12, GPHRA, PRAF2, LOC124900399, ENSG00000225336, ZNF726, ATG4D, PCSK6, SNORA78, RPS26,
DUSP18, USHBP1, ACVR1, ENSG00000238344, ERVK3-1, ALOX12, ARHGEF16, TRAPPC2B, ACBD5, AL139420.2, LAMA4, ENSG00000258711, SNHG11, PIGH, UFSP2, CAPN15, DAGLB, VSNL1, PKD1L2, AL592430.2, DHPS, CCDC78, CENPN, PEX12, LOC105374235,
TACC3, CIMAP1C, ENSG00000239899, CLDN16, MFSD6, COX7C, SLC35C1, WAPL-DT, LINC01098, RBM11P1, RILPL1, MTMR2, ZC3H18, NAA40, AC092944.1, ZNF614, MLC1, LOC124902062, TRPS1, MARVELD1, ENSG00000259053, GAS6, NAPG, DNAJC18, MDH2,
ARHGEF17, CDHR5, TXK, ENSG00000258384, AC118553.1, PNKP, SNORD95, SMG1P5, MIR7153, AP2S1, FNDC10, POP4, SETD4, RSPH3, ZNF358, POLR2L, VPS35, PTGES2, ENSG00000230658, ENSG00000228242, AC007349.1, MSRB1, LTO1, IMPDH1, IAH1,
ZNF287, CLDN6, ENSG00000274836, YWHAH-AS1, TRABD2B, SLC33A1, YWHAE, PAFAH1B2, FJX1, PWP1, AL139099.4, ALKBH7, ZNF692-DT, ACSBG1, TMEM17, CCDC9B, BNIP3L, NDUFB7, FUT4, WDR31, LOC105371773, CNTD1, AC012306.2, ADAM11, RDUR,
NDUFV1-DT, SGO2, SPRY1, RNU6-433P, ENSG00000269014, NOXO1, ENSG00000283224, LINC02843, ZNF346, ENSG00000228903, ARFIP2, MAL2, LOC107984948, INTS5, AC008676.1, ENSG00000217801, ENSG00000186493, LRRC23, DIAPH1-AS1, TMEM182, ZNF670, ZC3H13, AL627171.1, PRPF40B, RALB,
PPP2R1A, ENSG00000228404, SNORA3A, SUZ12, GABBR1, ENSG00000226200, PCGF6, IRAG1, DNAJA2, RNU1-131P, PRKCH-AS1, PSMG3, SPRTN, PFKFB3-AS1, EMSY-DT, ENSG00000237436, RAB11FIP5, RPL37P19, BCLAF1, AC016831.1, PTCH1, ENSG00000232202, TMCC2, TMEM198B, AC100778.1,
ENSG00000206417, TENT2, MFGE8, SPAG9, POLG-DT, TMEM102, ANXA2, RNPC3, CACNG2, ENSG00000225914, FGD5-AS1, CCDC186, ELAC2, RNU6-709P, STON2, ENSG00000264545, FOXM1, CC2D1A, AC068473.5, C12orf43, ENSG00000260285, IP6K1, CFAP54, UBA6, ENSG00000258311,
POMT2, PTCD3, THUMPD2, SETD5, CTU2, RNA5SP158, IL5, MIR4664, ANKHD1-EIF4EBP3, MIRLET7I, FAM9B, TATDN2, TNFAIP2, TTC17, AL121985.1, CLDND2, ATP5PF, HSPA2-AS1, MIR6821, RNF115, PRKCE, MAPRE2, KRTAP4-7, AL357140.2, PRDM7,
ENSG00000255128, CES4A, DHX15, ENSG00000273106, EWSAT1, FAM225A, MAML1, GCFC2, SLC2A9, ZNF566-AS1, EFHD1, ENSG00000186704, DNAJA3, DQX1, ENSG00000258114, ZNF790, LINC02614, TMBIM1, IPO11, RN7SL442P, CCDC150, RPL39L, GCNT2P1, CDT1, SLC18A1,
RHOF, NOPCHAP1, SYMPK, ENSG00000230641, CFAP68, ATP5F1D, FBXO28, SMARCAD1, EVL, SULT6B1, HSD17B8, NDUFA6, ZNF251, RNF223, AC067930.1, ENSG00000279901, PARP2, ZSWIM2, ATOSA, ENSG00000280022, JMJD7-PLA2G4B, HES4, ABHD16A, RESF1, SMUG1,
C6orf132, G6PC3, RNU6-951P, POFUT1, LINC01972, MCL1, LRRC42, STAG3L4, EGFLAM-AS1, TTC7A, VRTN, ATP6V0D1-DT, BCL9, ENSG00000270024, RINL, ZNF483, F2RL2, LNCOG, ATAD3B, LRATD1, MYADM, LMBR1L, ENSG00000176222, RPS4Y1, ENSG00000167774,
SEL1L, ENSG00000181355, REST, TPST1, SERPINE1, GLUD1P3, ZBTB10, TRPC6P7, AC080013.5, DYNC1LI1, U2AF2, ENSG00000228236, PRMT7, MMP11, DCUN1D4, LRRC28, NPL, ENSG00000279384, ENSG00000262099, SH3BP5, ENSG00000260213, TMSB10, NOP9, ZNF688, AL157813.1,
AC084398.2, TEX264, TRMO, IRF2, DUSP13B, GTSE1-DT, H2BC8, SLIRP, POLRMT, MFSD12, PAIP2, WDR6, MAPK1IP1L, RPL13P5, CSRNP3, EGR1, USP30, NLK, PPIP5K2, ENSG00000280134, CSKMT, ROMO1, FRMD6, ENSG00000257830, AP000347.2,
RNVU1-2, SERPINB5, HID1, CRYGS, SCYL1, HES2, RHBDD3, INAVA, NDUFS1, LTA4H, MROH6, TMEM263-DT, ENSG00000264668, EGFLAM-AS5, SFXN1, LINC01555, DPY19L4, ZNF544, CCT7, RNU6-97P, AC025262.1, ALG6, COL7A1, ARL6IP6, SKIC8,
METTL5, ZDHHC14, LOC105378933, HECTD4, RFC1, ENSG00000270299, RTCA, ENSG00000226944, RPS8, CHURC1-FNTB, PCNX4, TRABD, SERPINB8, NAPEPLD, SLC36A4, ENSG00000144785, LINC02608, ENSG00000250264, MAP3K6, SOX7-AS1, AC126773.6, INTS14, FAR2-AS1, SMTN, ENSG00000255966,
MRPS28, NAV3, ENSG00000277466, ENSG00000231547, ENSG00000203706, AC009163.7, MIR6790, AC007950.2, TSR2, COPS5, BIVM, TAF11, PPP1R12C, ADM, DGKE, STX6, AC012313.7, PXMP2, NQO1-DT, RIOK1, ENSG00000269514, ENSG00000249421, ENSG00000272801, CLCN3, FBXO8,
AL357514.1, CISD3, LUC7L2, FBXO6, OSCP1, ARHGEF1, DBF4B, AC104506.1, RN7SL600P, DUSP22, ACTR3-AS1, COX14, LINC03140, ZNF7, SUGT1-DT, FBXO25, AL021408.1, LYRM7, AC009088.3, DDX54, AP000864.1, DUSP23, KRT75, ERGIC2, LINC01671,
NDUFB9, PDGFC, AC092941.1, C3orf36, ENSG00000219491, MCM9, ENSG00000248925, AC079305.3, IL11, AC239800.2, AC005972.3, AC026495.1, PPM1N, BLZF1, UGT2B7, HSPH1, RNF185, RN7SL369P, HDIP1, GTF2IRD1P1, LINC02166, LHFPL5, AP003555.1, PIAS3, DNAJC6,
RAB37, LOC102723324, CARD8-AS1, HLCS-AS1, ENSG00000255513, EEF1AKMT2, ZKSCAN8, ARHGEF12, ZFAND2A-DT, TGS1, ZNF559-ZNF177, NEGR1, CRABP2, ENSG00000227038, KDM2A, RPS9, FPGS, IFI35, TXN, ZNF660, LIG1, IKBIP, CFAP58-DT, AC006238.1, KLHL2,
ENSG00000273299, ZNF443, RNF14, SENP8, ENSG00000221514, EIF3E, LIMD1, KIF18A, MYOT, RPL7L1, PSRC1, PPM1F, MYRF, DDX18, NPHP4, VWC2L, ZNF644, RNF8, GRAMD2B, MAP2K5, RNVU1-1, E2F6, SPINK6, ENSG00000264772, MYBL1,
TSPAN10, NUB1, PDIA5, ZNF143, ENSG00000255339, AKAP3, H4C1, TSNAX-DISC1, CMC4, ICAM5, AANAT, TERC, ACAT2, AC091962.1, WIPF1, MHENCR, ENSG00000267178, SUMO3, DNAJC9, DNM3, TSN, PEF1, AL032821.1, RN7SK, CYP39A1,
ENSG00000235021, GPHRB, NFU1, RBAK, CNIH2, TRAF6, ADPGK, PPP1R37, GINS3, ERV3-1, EMD, Z93930.2, MYO1A, ABI1, EBPL, MRTFA, HP1BP3, AL158152.2, ENSG00000226510, ZMPSTE24, PSAT1, NOTCH2P1, POLE3, ETNK1, ST3GAL3,
CHRNB1, ENSG00000270605, AC016526.4, GAN, LINC01255, LINC01990, MAGOHB, FBXO7, PML, RMP24, TTLL1, AP002433.1, PSMB6, RTN3, MYH9-DT, RFT1, DNAH3, JUNB, PRRC2A, HSPA1A, NOL3, EAF1, ENSG00000236352, ACVRL1, ENSG00000267597,
RFK, UBE3D, NDUFA3, CENPH, USP34, CDC37, AARS2, LOC124904154, UBA7, AP3S1, ENSG00000248821, EGOT, ENSG00000179082, RNF7, AL023806.1, RAB3D, ASIC3, GTF2H3, NAA15, IL17RD, ENSG00000267334, DGAT1, POU2F3, TYW5, ENSG00000283352,
ACTN3, CCP110, NHSL3, EZH2, MAP2K1, KIFC1, CCDC190, MIR3613, HTRA2, C15orf62, AC027373.1, C22orf46P, BNIP1, SPATA12, CFAP43, ADAM10, AC108134.2, WWC2, ALDH16A1, TRAPPC13, SMARCA2, SS18L2, ANAPC13, ENSG00000213228, BRI3,
RHOQ, GGA2, MUC13, TRAF2, WDR20, ENSG00000280331, ANKLE2, LOC124909383, ASB16-AS1, PMEL, ZNF394, MRPL13, MMS22L, TNS2, AC135048.3, TMEM181, RGS22, ENSG00000236617, CCDC22, TNK2, KLHL17, PAN2, FAM161B, RXRA, AC015712.1,
FLJ46284, GABPA, ENSG00000258101, ZSWIM3, SMCO4, FAM218A, ENSG00000248503, ENSG00000237352, TRAF4, ODF2, AC022509.4, RPA3, MAPK14, DOCK4-AS1, ENSG00000248924, SPAG8, NUTF2P6, OSBP2, RMI2, TMEM41B, ALDH3A2, NDC1, PRRC1, RNGTT, LINC00501,
CFAP251, ENSG00000250762, LDAF1, AC009118.1, UBR1, IKBKE, SMARCB1, NRP1, SAMD8, ENSG00000249572, KCTD1, ENSG00000267059, DAP, LINC00612, L3MBTL1, ENSG00000254692, IGFBP3, GTPBP8, PSMD3, ENSG00000283549, SRFBP1, ENSG00000274823, ENSG00000271361, ENSG00000234494, AC073508.3,
AL121820.2, DPM2, VAV3, PCLAF, PLAC9, UIMC1, CCNK, LINC02280, MT-ND3, SPATS2L, UBTF, DDA1, HEXIM2-AS2, TLDC2, AL442128.2, AKAP1-DT, ENSG00000280778, KBTBD7, YBX1, MPZL3, PRKCZ, AC008687.3, ONECUT1, CCNDBP1, PRKAB2,
CNOT9, SH3BGRL3, ZNF438, ALG9, SHB, SPART, CDC42SE1, EMX2, PARD3B, KCTD21-AS1, GALNS, ZNF826P, PDCD7, CSNK1A1, KLHDC3, SPRED3, TM2D1, PPP1CB, ENSG00000277782, CDCA3, GS1-24F4.2

Factor: PRMT1 (protein arginine methyltransferase 1)
